Relations of Homo sapiens SNHG11 in curated interaction databases, through Pathway Commons

SNHG11 interacts with HIF1A (BioGRID) [PMID 33060856]; KRT40 (BioGRID) [PMID 25416956]; KRTAP10-3 (BioGRID) [PMID 25416956]; LZTS2 (BioGRID) [PMID 25416956]; MTUS2 (BioGRID) [PMID 25416956].